# camp-dependent protein kinase inhibitor activity

Organism: Homo sapiens
Source: Harmonizome dataset GO Molecular Function Annotations
Set type: molecular function
Association: gene-molecular function associations from curated gene annotations
Measurement: association by literature curation

Stops, prevents or reduces the activity of a cAMP-dependent protein kinase. (Gene Ontology, GO_0004862)

Genes (8):
PKIA, PKIB, PKIG, PRKAG2, PRKAR1A, PRKAR1B, PRKAR2A, PRKAR2B

Link: http://amigo.geneontology.org/amigo/term/GO:0004862
